# absent hypaxial muscle

Organism: Xenopus laevis
Source: Xenbase phenotype annotations

Absence of hypaxial muscle.

Genes whose perturbation gives this phenotype (2):
- lbx1.L (ladybird homeobox 1 L homeolog): morpholino injection PMID:16339190
- lbx1.S (ladybird homeobox 1 S homeolog): morpholino injection PMID:16339190

Identifier: XPO:0103296
Synonyms: missing hypaxial muscle
